Msi1 KO glioblastoma cells
Homo sapiens, Enrichr library Enrichr Users Contributed Lists 2020

Set type: gene lists contributed by users
Resource: https://maayanlab.cloud/Enrichr

Genes (287):
AAGAB ACTL6A ADGRA3 AGO2 ALDH16A1 ALYREF AMOT ARHGAP26 ASF1B ASRGL1 ATAD2 ATAD5 AURKA BCOR BIRC5 BLM BORA BRCA1 BRCA2 BRI3BP BUB1 BUB1B CABLES1 CADM1 CALM2
CALM3 CAPN7 CBL CBX3 CCNA1 CCNA2 CCNB2 CCNE2 CDC20 CDC25B CDC45 CDC6 CDC7 CDCA2 CDCA5 CDCA8 CDK1 CDK2 CDK5RAP2 CDT1 CENPE CENPI CENPO CENPP CENPU
CEP97 CHAF1A CHAMP1 CHEK1 CIT CLSPN CMSS1 CNR1 CORO2B CRY1 CSE1L DAPK2 DCLRE1B DDX10 DERL2 DHX9 DNA2 DNAAF5 DNAJC9 DTX3L E2F2 E2F8 ECT2 EIF3B EIF4G2
ELOVL6 EML5 EPS8 ESCO2 ESPL1 EXOSC9 EXPH5 EZH2 FAM111A FANCD2 FANCG FANCI FEN1 FGFR1 FGFR3 GAP43 GFRA1 GGCT GGH GMPPB GNG11 GPD2 GPN3 GPSM2 GRHL1
GRIA4 HAUS2 HMGB2 HMGN2 ICMT IFI44L INCENP IPO5 JADE1 KCNMB4 KCTD12 KHSRP KIF15 KIF18B KIF2C KITLG KLHDC8A KLHL25 KNTC1 KPNA2 KPNB1 LIFR LMNB2 LRRC8B LRRC8C
LRRC8D LSM3 LSM5 MAD2L1 MAGI3 MCM2 MCM4 MCM8 MEST MIOS MRM2 MSH6 MTCL2 MZT1 NCAPD3 NCAPG NCAPG2 NEDD1 NEIL3 NEMP1 NGRN NOVA1 NR3C1 NRCAM NSUN5
NSUN5P2 NTRK3 NUDT1 NUDT15 NUP205 NUP210 NUP85 NUP93 NUSAP1 OAS3 ODC1 OIP5 ORAI1 PAICS PARPBP PBK PDHX PHF19 PIF1 PKP2 PLK4 PLS1 PLSCR1 POLA1 POLA2
POLD3 PPAT PPIA PPL PPM1G PPP1CA PRC1 PRIM1 PRKAR2A PRKDC PRPF19 PRR11 PSMC3IP PTBP1 PTPRD PTPRN2 RAB8A RACGAP1 RAD18 RAD54L RAP1GAP2 RBBP8 RBL1 RBMX RCC1
RDX REEP1 RFC3 RIC8B RNF169 RNF182 RPA1 RPA3 RRM2 RTTN RYBP SACM1L SACS SAPCD2 SENP1 SERPINB8 SETD1B SF3B2 SGO1 SKA3 SKP2 SLC4A8 SLFN11 SLFN13 SMC1A
SMC4 SMCHD1 SNCAIP SNRNP40 SOCS3 SPAG5 SPC24 SPIN4 SRGAP1 SRSF1 SRSF2 SRSF3 SRSF7 SSH2 SSRP1 STAG1 STAMBPL1 STARD3NL STIL STIP1 STMN3 STT3B SUV39H1 SUZ12 TACC1
TFAP2C TIMELESS TMEM106A TMEM209 TMPO TMT1A TNIK TOE1 TOP2A TOPBP1 TP73 TRA2B TRIM47 TROAP TUBA1B TUBB2A TUBB4B TUBGCP3 U2AF2 UBA2 UBE2C UHRF1 UNG UPF1 USP1
VCAM1 WDHD1 WDR76 WLS WNT7B YEATS4 ZFP3 ZNF436 ZNF493 ZNF600 ZWILCH ZWINT
